# Ppargc1b (peroxisome proliferative activated receptor, gamma, coactivator 1 beta)

Organism: Mus musculus
Source: RegNetwork

Targets (4):
- Chuk (conserved helix-loop-helix ubiquitous kinase)
- Nr1h3 (nuclear receptor subfamily 1, group H, member 3)
- Lrpprc (leucine-rich PPR-motif containing)
- Srebf1 (sterol regulatory element binding transcription factor 1)
